# PARDOPRUNOX

Organism: Homo sapiens
Source: DGIdb

Targets (7):
- ADRA1A (adrenoceptor alpha 1A): TdgClinicalTrial
- HTR7 (5-hydroxytryptamine receptor 7): TdgClinicalTrial
- DRD3 (dopamine receptor D3): agonist; ChEMBL, TdgClinicalTrial
- DRD4 (dopamine receptor D4): TdgClinicalTrial
- HTR1A (5-hydroxytryptamine receptor 1A): agonist; ChEMBL, TdgClinicalTrial
- ADRA2A (adrenoceptor alpha 2A): TdgClinicalTrial
- DRD2 (dopamine receptor D2): agonist; ChEMBL, TTD, TdgClinicalTrial
